Fanconi-like syndrome
Saccharomyces cerevisiae S288C, Alliance of Genome Resources disease annotations

A syndrome characterized by pancytopenia, immune deficiency and cutaneous malignancies.

Identifier: DOID:0090066
Parent terms: is a pancytopenia; is a primary immunodeficiency disease; is a Delayed Hypersensitivity; is a Skin Neoplasms
Evidence codes: IEA electronic annotation

Associated genes (1):
- SLX1 (endonuclease): implicated via orthology, IEA based on Slx1b (Mmu)
